microRNA set: SOX2
Species: Homo sapiens
Database: miEAA, TransmiR Transcription factors precursor

microRNAs (236):
hsa-let-7c, hsa-mir-10396a, hsa-mir-10397, hsa-mir-103a-2, hsa-mir-106a, hsa-mir-106b, hsa-mir-1200, hsa-mir-1203, hsa-mir-12136, hsa-mir-1226, hsa-mir-1227, hsa-mir-1231, hsa-mir-124-2, hsa-mir-124-3, hsa-mir-1244-1, hsa-mir-1251, hsa-mir-125b-2, hsa-mir-1262, hsa-mir-1267, hsa-mir-128-1, hsa-mir-1302-5, hsa-mir-130a, hsa-mir-1323, hsa-mir-135b, hsa-mir-137,
hsa-mir-141, hsa-mir-1469, hsa-mir-153-1, hsa-mir-181a-1, hsa-mir-181a-2, hsa-mir-181b-1, hsa-mir-182, hsa-mir-183, hsa-mir-18b, hsa-mir-1915, hsa-mir-1972-1, hsa-mir-1972-2, hsa-mir-19b-2, hsa-mir-200c, hsa-mir-205, hsa-mir-2052, hsa-mir-20b, hsa-mir-21, hsa-mir-2114, hsa-mir-219a-1, hsa-mir-219a-2, hsa-mir-219b, hsa-mir-22, hsa-mir-2276, hsa-mir-2277,
hsa-mir-2355, hsa-mir-23b, hsa-mir-24-1, hsa-mir-25, hsa-mir-27b, hsa-mir-29a, hsa-mir-29b-1, hsa-mir-301a, hsa-mir-302a, hsa-mir-302b, hsa-mir-302c, hsa-mir-302d, hsa-mir-3064, hsa-mir-30a, hsa-mir-30c-1, hsa-mir-30e, hsa-mir-3115, hsa-mir-3119-2, hsa-mir-3126, hsa-mir-3136, hsa-mir-3145, hsa-mir-3148, hsa-mir-3150a, hsa-mir-3151, hsa-mir-3160-1,
hsa-mir-3163, hsa-mir-3169, hsa-mir-3174, hsa-mir-3175, hsa-mir-3190, hsa-mir-3191, hsa-mir-3198-2, hsa-mir-320c-1, hsa-mir-324, hsa-mir-325, hsa-mir-361, hsa-mir-3613, hsa-mir-363, hsa-mir-3648-2, hsa-mir-3652, hsa-mir-3659, hsa-mir-3666, hsa-mir-367, hsa-mir-3674, hsa-mir-3680-2, hsa-mir-3681, hsa-mir-3686, hsa-mir-371a, hsa-mir-372, hsa-mir-373,
hsa-mir-384, hsa-mir-3913-1, hsa-mir-3913-2, hsa-mir-3914-1, hsa-mir-3914-2, hsa-mir-3920, hsa-mir-3938, hsa-mir-3942, hsa-mir-3943, hsa-mir-3978, hsa-mir-424, hsa-mir-4297, hsa-mir-4304, hsa-mir-4434, hsa-mir-4435-1, hsa-mir-4435-2, hsa-mir-4437, hsa-mir-4442, hsa-mir-4460, hsa-mir-4462, hsa-mir-4485, hsa-mir-4504, hsa-mir-4508, hsa-mir-4519, hsa-mir-454,
hsa-mir-4640, hsa-mir-4642, hsa-mir-4644, hsa-mir-4645, hsa-mir-4648, hsa-mir-4653, hsa-mir-4657, hsa-mir-4659b, hsa-mir-4666a, hsa-mir-4673, hsa-mir-4674, hsa-mir-4677, hsa-mir-4691, hsa-mir-4708, hsa-mir-4720, hsa-mir-4729, hsa-mir-4748, hsa-mir-4755, hsa-mir-4773-2, hsa-mir-4780, hsa-mir-4783, hsa-mir-4793, hsa-mir-4794, hsa-mir-4796, hsa-mir-486-2,
hsa-mir-499a, hsa-mir-5004, hsa-mir-5047, hsa-mir-5092, hsa-mir-512-1, hsa-mir-512-2, hsa-mir-5196, hsa-mir-548ad, hsa-mir-548f-2, hsa-mir-548j, hsa-mir-548v, hsa-mir-551b, hsa-mir-5579, hsa-mir-5583-2, hsa-mir-5584, hsa-mir-568, hsa-mir-5683, hsa-mir-570, hsa-mir-577, hsa-mir-578, hsa-mir-582, hsa-mir-6073, hsa-mir-6077, hsa-mir-6079, hsa-mir-6124,
hsa-mir-6132, hsa-mir-629, hsa-mir-630, hsa-mir-638, hsa-mir-6501, hsa-mir-652, hsa-mir-663a, hsa-mir-664a, hsa-mir-6719, hsa-mir-6721, hsa-mir-6728, hsa-mir-6741, hsa-mir-6746, hsa-mir-6749, hsa-mir-675, hsa-mir-6750, hsa-mir-6762, hsa-mir-6775, hsa-mir-6785, hsa-mir-6786, hsa-mir-6789, hsa-mir-6793, hsa-mir-6794, hsa-mir-6799, hsa-mir-6800,
hsa-mir-6807, hsa-mir-6810, hsa-mir-6816, hsa-mir-6833, hsa-mir-6842, hsa-mir-6868, hsa-mir-6870, hsa-mir-6883, hsa-mir-6884, hsa-mir-6888, hsa-mir-7-1, hsa-mir-7-3, hsa-mir-708, hsa-mir-7107, hsa-mir-7113, hsa-mir-7150, hsa-mir-762, hsa-mir-766, hsa-mir-7853, hsa-mir-7977, hsa-mir-8059, hsa-mir-8070, hsa-mir-8073, hsa-mir-8089, hsa-mir-885,
hsa-mir-9-2, hsa-mir-9-3, hsa-mir-924, hsa-mir-92a-2, hsa-mir-92b, hsa-mir-93, hsa-mir-942, hsa-mir-96, hsa-mir-9851, hsa-mir-9898, hsa-mir-99a
